sequence-specific double-stranded DNA binding
Sus scrofa, Gene Ontology annotations

Binding to double-stranded DNA of a specific nucleotide composition, e.g. GC-rich DNA binding, or with a specific sequence motif or type of DNA, e.g. promotor binding or rDNA binding.

Identifier: GO:1990837
Synonyms: sequence-specific dsDNA binding
Parent terms: is a double-stranded DNA binding; is a sequence-specific DNA binding
Child terms with annotated genes: rDNA binding (6); transcription cis-regulatory region binding (1205); DNA replication origin binding (13); centromeric DNA binding (3)
Aspect: molecular function
Further genes annotated only to more specific terms: 781
Evidence codes: IBA biological aspect of ancestor; IEA electronic annotation

Genes annotated directly: enables, IEA (470):
A0A287A0S5, A0A8W4FMG0, ABL1, AHR, ALX1, ALX3, ALX4, ARNT, ARX, ASCL1, ASCL2, ATF2, ATF3, ATF4, ATF6, ATF6B, ATF7, ATOH1, ATOH7, BACH2, BARHL1, BARHL2, BARX2, BATF, BATF3,
BBX, BCL6B, BHLHA15, BHLHE22, BHLHE40, BHLHE41, BSX, CDX1, CDX2, CDX4, CEBPD, CEBPE, CEBPG, CFP, CLOCK, CREB1, CREB3, CREB3L1, CUX1, CUX2, DBP, DLX1, DLX2, DLX3, DLX4,
DLX5, DLX6, DMBX1, DMRT1, DMRT3, DMRTA1, DMRTA2, DMRTC2, DPRX, DRGX, E2F1, E2F2, E2F3, E2F4, E2F7, E2F8, EGR1, EGR2, EHF, ELF1, ELF2, ELF3, ELF4, ELF5, EMX1,
EMX2, EN1, EN2, EOMES, ERG, ESR1, ESRRA, ESRRG, ETS2, ETV1, ETV2, ETV3, ETV4, ETV5, ETV7, EVX1, EVX2, FERD3L, FEV, FIGLA, FOSB, FOSL1, FOXA1, FOXA2, FOXA3,
FOXB1, FOXC2, FOXD2, FOXD3, FOXE1, FOXI1, FOXJ2, FOXJ3, FOXK1, FOXN2, FOXO3, FOXO4, FOXP3, FOXQ1, GABPA, GATA1, GATA3, GATA4, GATA5, GATA6, GBX2, GCM1, GCM2, GFI1, GLI3,
GLIS1, GLIS2, GLIS3, GMEB2, GRHL1, GSC, GSC2, HAND2, HES1, HES2, HES5, HES6, HES7, HESX1, HEY1, HEY2, HIC1, HIVEP1, HLF, HMBOX1, HMX1, HMX2, HNF4A, HOXA1, HOXA10,
HOXA11, HOXA13, HOXA2, HOXA5, HOXA7, HOXA9, HOXB1, HOXB13, HOXB2, HOXB4, HOXB5, HOXB6, HOXB7, HOXB8, HOXB9, HOXC10, HOXC11, HOXC13, HOXC4, HOXC8, HOXC9, HOXD1, HOXD10, HOXD11, HOXD13,
HOXD3, HOXD4, HOXD9, HSF1, HSF2, HSF4, HSF5, I3LTP2, IRF3, IRF4, IRF5, IRF6, IRF9, IRX1, IRX3, IRX5, ISL1, ISL2, ISX, JDP2, JUN, JUNB, KDM5B, KLF12, KLF14,
KLF15, KLF16, KLF17, KLF3, KLF5, KLF6, KLF8, LEF1, LHX1, LHX4, LHX5, LHX6, LHX8, LHX9, LMNB1, LMX1A, LMX1B, LOC100517751, LOC100521431, LOC100525433, LOC100737823, LOC102163337, LOC102165761, LOC102167351, LOC106508762,
LOC110255247, MAF, MAFA, MAFF, MAFG, MEIS2, MEOX1, MEOX2, MESP1, MESP2, MIXL1, MSC, MSGN1, MSX1, MSX2, MTF1, MYBL2, MYCN, MYF6, MYOD1, MYOG, NEUROD1, NEUROD2, NEUROG1, NEUROG2,
NFAT5, NFATC1, NFATC2, NFATC3, NFATC4, NFE2, NFIB, NHLH1, NHLH2, NKX2-3, NKX2-5, NKX2-8, NKX3-1, NKX3-2, NKX6-2, NKX6-3, NOTO, NPAS2, NR1D1, NR1D2, NR1I2, NR1I3, NR2C1, NR2E1, NR2F1,
NR2F6, NR3C1, NR3C2, NR4A2, NR5A1, NR5A2, NR6A1, NRL, OLIG2, OLIG3, ONECUT1, ONECUT2, ONECUT3, OSR1, OSR2, OTX1, OTX2, OVOL1, OVOL2, PAX2, PAX3, PAX9, PBX1, PDX1, PHOX2A,
PHOX2B, PITX2, PITX3, PKNOX1, PKNOX2, POU1F1, POU2F3, POU3F1, POU3F2, POU4F1, POU4F3, POU6F1, PPARD, PRDM4, PROP1, PROX1, PRRX2, PTF1A, RARA, RARB, RARG, RAX, RFX1, RFX2, RFX3,
RFX4, RFX5, RFX7, RUNX1, RUNX2, RUNX3, RXRA, RXRB, RXRG, SCRT1, SCRT2, SIX2, SIX3, SIX4, SIX6, SKOR1, SKOR2, SMAD5, SNAI1, SNAI2, SNAI3, SOHLH2, SOX10, SOX11, SOX12,
SOX14, SOX18, SOX3, SOX4, SOX7, SOX8, SOX9, SP1, SP8, SP9, SPDEF, SPIB, SREBF1, SREBF2, SRF, TBX15, TBX18, TBX19, TBX20, TBX21, TBX22, TBX6, TCF12, TCF21, TCFL5,
TEAD2, TEF, TFAP2B, TFAP2C, TFAP2E, TFAP4, TFCP2L1, TFE3, TFEB, TFEC, TGIF1, TGIF2, TLX2, TLX3, UBP1, USF2, VAX1, VAX2, VSX1, WT1, XBP1, XPA, YBX1, ZBED1, ZBTB12,
ZBTB14, ZBTB18, ZBTB2, ZBTB20, ZBTB22, ZBTB26, ZBTB32, ZBTB33, ZBTB37, ZBTB43, ZBTB45, ZBTB7A, ZBTB7B, ZFP1, ZFP37, ZIC1, ZIC4, ZIC5, ZKSCAN1, ZKSCAN2, ZKSCAN8, ZNF12, ZNF134, ZNF140, ZNF174,
ZNF177, ZNF184, ZNF197, ZNF23, ZNF250, ZNF263, ZNF274, ZNF276, ZNF281, ZNF311, ZNF32, ZNF329, ZNF35, ZNF384, ZNF385D, ZNF396, ZNF410, ZNF444, ZNF449, ZNF454, ZNF568, ZNF569, ZNF580, ZNF624, ZNF658,
ZNF660, ZNF674, ZNF684, ZNF704, ZNF713, ZNF740, ZNF76, ZNF768, ZNF771, ZNF784, ZNF787, ZNF792, ZNF81, ZNF821, ZNF852, ZSCAN16, ZSCAN23, ZSCAN29, ZSCAN31, ZSCAN9

Genes annotated directly: enables, IBA; IEA (11):
FOXG1, FOXR2, GSX1, GSX2, HOXC12, HOXD12, LBX2, MNX1, SOX30, UNCX, VSX2

Genes annotated directly: enables, IBA (6):
FOXR1 LBX1 LOC110255212 MTERF1 MTERF2 SHOX2
